# sterol-transporting ATPase activity (GO:0034041)

Organism: Drosophila melanogaster
Source: FlyEnrichr library GO Molecular Function 2018
Set type: genes annotated to a Gene Ontology molecular function

Genes (9):
- CG5853 (uncharacterized protein)
- CG32091 (uncharacterized protein)
- CG9663 (uncharacterized protein)
- CG31689 (uncharacterized protein)
- CG3164 (uncharacterized protein)
- Atet (ABC transporter expressed in trachea)
- CG17646 (uncharacterized protein)
- CG4822 (uncharacterized protein)
- CG9664 (uncharacterized protein)
